Organism: Caenorhabditis elegans
Source: WormEnrichr library GO Biological Process 2018
Set type: genes annotated to a Gene Ontology biological process

Genes (43):
aka-1, alx-1, arl-1, arl-3, arl-5, arl-6, atg-9, C18B2.5, copb-2, copz-1, glo-1, ima-1, ima-2, ima-3, mig-14, pigu-1, R06F6.8, rabr-1, rabr-2, rabr-3, rabr-4, rack-1, rsef-1, snap-29, T16G12.6,
tbc-10, tbc-11, tbc-12, tbc-13, tbc-14, tbc-16, tbc-17, tbc-18, tbc-19, tbc-8, tbc-9, tmed-3, tmed-4, unc-101, unc-108, uso-1, xpo-2, Y59A8B.25

Gene list: tbc-6
